Organism: Mus musculus
Source: TFLink, small-scale evidence

Targets (2):
- Myod1 (myogenic differentiation 1): inferred by curator [TRRUST]; PMID 22513369, 29087512
- Otp (orthopedia homeobox): inferred by curator [TRRUST]; PMID 11071765, 29087512

Transcription factor: Sim2 (single-minded family bHLH transcription factor 2)
